# PMC5504108 F2

Organism: Homo sapiens
Source: Enrichr library PFOCR Pathways 2023
Set type: genes read from a pathway figure of a published paper
Resource: https://pfocr.wikipathways.org/

Genes (9):
CCN1 ROCK2 ROCK1 CDK1 LATS2 NF2 LATS1 CDK9 CCN2

Study: PMC5504108
